Organism: Caenorhabditis elegans
Source: WormEnrichr library Anatomic Associations WormBase 2018
Set type: genes associated with an anatomical structure

Genes (15):
- ace-1 (Acetylcholinesterase 1)
- arrd-15 (Arrestin C-terminal-like domain-containing protein;Arrestin domain-containing protein 15)
- cdh-4 (Cadherin-4)
- dhs-5 (putative oxidoreductase dhs-5)
- egl-15 (Myoblast growth factor receptor egl-15;receptor protein-tyrosine kinase)
- ergi-3 (Endoplasmic reticulum-Golgi intermediate compartment protein 3)
- F44B9.2 (uncharacterized protein)
- fbxl-4 (F-box domain-containing protein)
- gly-18 (GLYcosylation related)
- M60.6 (Tetraspanin family protein)
- npr-16 (G-protein coupled receptors family 1 profile domain-containing protein)
- rbc-1 (RAVE complex protein Rav1 C-terminal domain-containing protein)
- rev-1 (DNA repair protein REV1)
- seb-2
- unc-53 (Adapter protein unc-53;Calponin-homology (CH) domain-containing protein)

Set: vm1(WBbt:0004854)
